orofacial cleft 1
Homo sapiens, Rat Genome Database disease ontology annotations

An orofacial cleft characterized by autosomal dominant inheritance that has material basis in variation in chromosome region 6p24.3.

Identifier: DOID:0080395
Synonyms: nonsyndromic cleft lip with or without cleft palate 1; OFC1
Parent terms: is a orofacial cleft; is a autosomal dominant disease
Evidence codes: EXP inferred from experiment; IAGP association of genotype and phenotype

Genes annotated directly (16):
- NTN1 (netrin 1): IAGP from ClinVar PMID:25741868
- TAF1B (TATA-box binding protein associated factor, RNA polymerase I subunit B): IAGP from ClinVar PMID:25741868
- ADAMTSL1 (ADAMTS like 1): IAGP from ClinVar PMID:25741868
- KIF7 (kinesin family member 7): IAGP from ClinVar PMID:25741868
- CDH11 (cadherin 11): IAGP from ClinVar PMID:25741868
- FGFR1 (fibroblast growth factor receptor 1): IAGP from ClinVar PMID:16757108
- JAG2 (jagged canonical Notch ligand 2): IAGP from ClinVar PMID:25741868
- RUNX2 (RUNX family transcription factor 2): IAGP from ClinVar PMID:25741868
- PVR (PVR cell adhesion molecule): EXP from CTD PMID:21637507
- NECTIN2 (nectin cell adhesion molecule 2): EXP from CTD PMID:21637507
- MAG (myelin associated glycoprotein): IAGP from ClinVar PMID:25741868
- ZEB1 (zinc finger E-box binding homeobox 1): EXP from CTD PMID:39326548
- TTN (titin): IAGP from ClinVar PMID:18414213
- FGF10 (fibroblast growth factor 10): IAGP from ClinVar PMID:25741868
- IRF6 (interferon regulatory factor 6): IAGP from ClinVar PMID:25741868
- MAFB (MAF bZIP transcription factor B): IAGP from ClinVar PMID:25741868
